embryonic ectodermal digestive tract morphogenesis
Bos taurus, Gene Ontology annotations

The process, occurring during the embryonic phase, by which the anatomical structures of the ectodermal digestive tract are generated and organized.

Identifier: GO:0048613
Parent terms: is a embryonic morphogenesis; part of embryonic digestive tract morphogenesis; part of ectodermal digestive tract morphogenesis; part of embryonic ectodermal digestive tract development
Aspect: biological process
Evidence codes: IEA electronic annotation

Genes annotated directly (1):
- FOXF1 (forkhead box F1): involved in, IEA
